Vitamin C (ascorbate) metabolism
Homo sapiens, Harmonizome dataset Reactome Pathways 2014

Link: http://www.reactome.org/PathwayBrowser/#/R-HSA-196836
Set type: pathway

Genes (8):
- CYB5A (cytochrome b5 type A)
- CYB5R3 (cytochrome b5 reductase 3)
- GSTO1 (glutathione S-transferase omega 1)
- GSTO2 (glutathione S-transferase omega 2)
- SLC23A1 (solute carrier family 23 member 1)
- SLC23A2 (solute carrier family 23 member 2)
- SLC2A1 (solute carrier family 2 member 1)
- SLC2A3 (solute carrier family 2 member 3)
